Echovirus E2 VP3
Homo sapiens, Enrichr library Virus-Host PPI P-HIPSTer 2020

Set type: human proteins that interact, or are predicted to interact, with a virus or viral protein
Resource: http://phipster.org/

Genes (48):
APP, ATM, ATP1B1, BAG3, BRCA1, C2, C4BPB, CD101, CD46, CD55, CD8A, CFH, CFHR1, CFHR3, CFHR4, CFHR5, CSMD1, CSMD2, CSMD3, CSNK2A1, CSNK2A2, EP300, FBLN7, FN1, GABBR1,
GRB2, ICAM1, ICAM4, ITGA4, ITSN1, NPM1, SELP, SEZ6L2, SFN, SRC, SRPX, STAT1, STAT3, SUMO2, SUSD4, SVEP1, VCAM1, YWHAB, YWHAE, YWHAG, YWHAH, YWHAQ, YWHAZ
